Bile acids and bile salt biosynthesis
Homo sapiens, Enrichr library BioPlanet 2019

Set type: genes taking part in a curated pathway
Resource: https://tripod.nih.gov/bioplanet/

Genes (10):
AKR1C4 AKR1D1 AMACR CH25H CYP27A1 CYP7B1 CYP8B1 HSD3B7 SLC27A2 SLC27A5
